11-Beta-hydroxylase deficiency
Homo sapiens, DisGeNET, all sources

UMLS: C3669121
Class: Disease or Syndrome

Score 0.3 or more (1):
CYP11B1

Score below 0.1, mostly text-mined (9):
- CYP11B2 (cytochrome P450 family 11 subfamily B member 2)
- CYP2B6 (cytochrome P450 family 2 subfamily B member 6)
- CYP21A2 (cytochrome P450 family 21 subfamily A member 2)
- POMC (proopiomelanocortin)
- REN (renin)
- TXNRD1 (thioredoxin reductase 1)
- HSD17B6 (hydroxysteroid 17-beta dehydrogenase 6)
- PPIG (peptidylprolyl isomerase G)
- LOC110673971
